Organism: Mus musculus
Source: miEAA, GO Annotations indirect mature

microRNAs (56):
mmu-miR-344d-3p, mmu-miR-190a-5p, mmu-miR-3058-5p, mmu-miR-669h-3p, mmu-miR-149-5p, mmu-miR-297b-5p, mmu-miR-297a-5p, mmu-miR-669j, mmu-miR-675-3p, mmu-miR-374b-5p, mmu-miR-15a-5p, mmu-let-7d-5p, mmu-miR-3065-5p, mmu-miR-301b-3p, mmu-miR-344e-3p, mmu-miR-3057-5p, mmu-miR-3064-3p, mmu-let-7g-5p, mmu-miR-19b-3p, mmu-miR-124-3p, mmu-miR-425-5p, mmu-miR-181a-5p, mmu-miR-17-5p, mmu-miR-669k-3p, mmu-miR-882,
mmu-miR-324-3p, mmu-miR-1897-5p, mmu-miR-758-3p, mmu-miR-511-3p, mmu-let-7b-5p, mmu-miR-410-3p, mmu-miR-448-3p, mmu-let-7f-5p, mmu-miR-185-5p, mmu-miR-687, mmu-miR-665-3p, mmu-miR-693-5p, mmu-miR-26a-5p, mmu-miR-669n, mmu-miR-129-5p, mmu-miR-669i, mmu-miR-3473c, mmu-let-7e-5p, mmu-miR-7b-5p, mmu-miR-24-3p, mmu-let-7i-5p, mmu-miR-136-5p, mmu-miR-1961, mmu-miR-669b-5p, mmu-miR-592-5p,
mmu-miR-3473a, mmu-miR-98-5p, mmu-miR-369-3p, mmu-let-7a-5p, mmu-let-7c-5p, mmu-miR-297c-5p

microRNA set: cerebellar granule cell differentiation (GO:0021707)
